# receptor serine/threonine kinase binding

Organism: Sus scrofa
Source: Gene Ontology annotations
Aspect: molecular function
Evidence codes: IEA electronic annotation

Binding to a receptor that possesses protein serine/threonine kinase activity.

Genes annotated directly (1):
- BMP10 (bone morphogenetic protein 10): enables, IEA

Further genes annotated to more specific terms (12):
CFC1, SCUBE3, BMP6, RSPO2, INHBA, SRC, BMP2, BMP7, SMAD7, NODAL, I3LUB6, SMAD6

Identifier: GO:0033612
Parent terms: is a signaling receptor binding
Child terms with annotated genes: transmembrane receptor protein serine/threonine kinase binding (12)
